Gene list: mir424
Organism: Homo sapiens
Source: Harmonizome dataset GeneRIF Biological Term Annotations
Set type: biological term
Association: gene-biological term associations from literature-supported statements describing functions of genes
Measurement: association by literature curation
microRNA 424. microRNAs (miRNAs) are short (20-24 nt) non-coding RNAs that are involved in post-transcriptional regulation of gene expression in multicellular organisms by affecting both the stability and translation of mRNAs. miRNAs are transcribed by RNA polymerase II as part of capped and polyadenylated primary transcripts (pri-miRNAs) that can be either protein-coding or non-coding. The primary transcript is cleaved by the Drosha ribonuclease III enzyme to produce an approximately 70-nt stem-loop precursor miRNA (pre-miRNA), which is further cleaved by the cytoplasmic Dicer ribonuclease to generate the mature miRNA and antisense miRNA star (miRNA*) products. The mature miRNA is incorporated into a RNA-induced silencing complex (RISC), which recognizes target mRNAs through imperfect base pairing with the miRNA and most commonly results in translational inhibition or destabilization of the target mRNA. The RefSeq represents the predicted microRNA stem-loop. [provided by RefSeq, Sep 2009] (NCBI Entrez Gene Database, 494336)

Genes (13):
- MIR424 (microRNA 424)
- MIR155 (microRNA 155)
- CCNE1 (cyclin E1)
- CHEK1 (checkpoint kinase 1)
- PHF6 (PHD finger protein 6)
- SPI1 (Spi-1 proto-oncogene)
- THRB (thyroid hormone receptor beta)
- MAP2K1 (mitogen-activated protein kinase kinase 1)
- MIR503 (microRNA 503)
- SMURF2 (SMAD specific E3 ubiquitin protein ligase 2)
- TGFB1 (transforming growth factor beta 1)
- MIR107 (microRNA 107)
- PLAG1 (PLAG1 zinc finger)
